Organism: Homo sapiens
Source: Enrichr library Orphanet Augmented 2021
Set type: genes associated with a disease
Resource: http://www.orphadata.org/

Genes (101):
GNG2, RASGRP1, FNDC9, B3GAT1, CACNA1I, ATP6V1G2, KIF5A, PDE6B, BEX2, NEFL, SSTR3, JAKMIP1, C4orf50, MED12L, ZCCHC18, MAP9, MSX2P1, MOAP1, SLC4A10, EVL, GPR27, JAKMIP2, ACSL6, CAMK4, SLAIN1,
GPR19, DLGAP3, ABCD2, GALNT8, FSD1, MYEF2, NAP1L2, RAB39B, FAM169A, XKR7, ATP1A3, BEND4, SEMA4D, RAB33A, SV2A, RIC3, IGSF9B, BEX4, SPOCK2, NELL2, RUNDC3A, INPP4A, APBA2, LIMD2, BACH2,
RNF157, TMOD2, GLCCI1, YPEL1, PPP1R16B, BEND5, MAGEE1, TESPA1, CYFIP2, SYT4, NAP1L3, KIF21B, FXYD7, TMEM169, PDZD4, LRFN2, AGTPBP1, TERF2IP, BEX5, SP4, ZNF287, PKIA, LEF1, TUBB4A, KIF5C,
RIPOR2, PNMA3, CDK5R1, RSBN1, CNKSR2, ATP8A1, NLGN3, MLLT11, SYT11, FRMPD3, RBM11, DMRTC1B, PSD, SBK1, PSIP1, C12orf42, ZNF853, FAM117B, PACSIN1, DMRTC1, KCNA3, CACNA2D2, NEXMIF, CARMIL2, HPCAL4,
PLEKHB1

Gene list: Early-onset parkinsonism-intellectual disability syndrome ORPHA:2379
